COL22A1
Homo sapiens, miEAA, NPInter mature

microRNAs (7):
hsa-miR-17-3p, hsa-miR-2115-3p, hsa-miR-3180-3p, hsa-miR-509-3-5p, hsa-miR-509-3p, hsa-miR-520a-3p, hsa-miR-525-3p
